# cap1 mRNA methylation (GO:0097309)

Organism: Homo sapiens
Source: miEAA, GO Annotations indirect mature

microRNAs (11):
hsa-miR-412-3p, hsa-miR-519d-3p, hsa-miR-93-5p, hsa-miR-20b-5p, hsa-miR-106b-5p, hsa-miR-378a-5p, hsa-miR-335-5p, hsa-miR-193b-3p, hsa-miR-20a-5p, hsa-miR-1226-3p, hsa-miR-17-5p
